BNC2 (basonuclin zinc finger protein 2)
Homo sapiens, ChEA3 tissue library, innate immunity

Content: genes co-expressed with the factor in samples of this tissue

Co-expressed genes (300):
ZNF704, ATRN, RHOBTB1, FBLN5, LAMB2, SPIRE1, SFRP1, EPHB2, COL12A1, TIMP2, SAMD1, ZBTB4, HMCN1, COL6A3, COL3A1, COL5A1, GJA1, CHN1, NTRK3, CELSR1, COL1A1, PITPNM3, GDF10, MRC2, CDH6,
RHOBTB3, APPL2, CDH13, KCNK2, LAMA4, SPARC, CALD1, FKBP9, STK32B, TM9SF3, MMD, P3H3, FRMD4A, NDFIP1, ZCCHC24, PLS3, BCHE, GBX2, COL5A2, YWHAH, OSMR, HK1, ACSS3, MDK, LYPD6,
RTL6, FSTL1, UACA, CACNA1C, ITGB4, RAPH1, COL1A2, ANTXR1, WLS, MLC1, ALDH7A1, EGFR, TCEAL3, CADM1, GABRQ, POSTN, APBA1, MRFAP1, TSPAN9, GPC6, FMN2, CDH11, MXRA5, GPRC5B, ITSN1,
TUSC3, PTGFRN, AGPAT4, GYG2, DPY19L1, CNPY4, TMEM65, PPP1CB, SPIN1, IGFBP5, SORBS2, KIRREL1, ECM2, GOLIM4, CFL2, ARHGAP29, ADGRL2, CLIP2, RNF182, EDIL3, NFIX, SLC2A10, BEX3, COL21A1, UBE2E3,
CAV1, P3H4, ARHGAP35, LSM14B, YAP1, TGFB2, DLG4, COLGALT2, PON2, SMOC2, SMARCA1, ADCY6, LOXL1, TENM2, SPTBN1, COL4A2, PAM, PXDNL, MORF4L1, GPR37, UBE3A, NUAK1, SDC3, PSRC1, LRRN1,
HEPH, NDN, SGCE, PGRMC1, MEGF8, SEMA6D, MCC, FRZB, FARP1, PLXNA2, CDH4, RABEP1, B4GAT1, CCDC112, TSPAN5, ANKRD50, TCEAL4, IFT81, ZNF423, FBXL7, NCAM2, C6orf118, RCAN2, LCA5, LAMA2,
ADAMTS10, SLC22A23, PODXL, SRGAP3, ASIC1, PLOD2, DCUN1D4, LYPD1, EFCC1, TENM3, SEMA5A, PCNX4, SLIT2, IGDCC4, CNN3, JAM3, DAB2IP, GLI2, MYH10, CBY1, EN2, COL4A5, MOXD1, MEX3D, IL17RD,
TSPAN11, TJP1, PROM1, PRICKLE2, NR2F1, DKK3, DBN1, RTN3, ZMYND11, CBX1, MIR1915HG, VSTM2A, ZNF395, AEBP1, SMURF2, ST8SIA1, CALU, SNAI2, SHROOM3, DZIP1, LAMB1, LRRN3, ZIC4, WWTR1, CAP2,
COL4A6, MID1, EPCIP, KIFAP3, CRB2, OLFML2A, SLC16A9, AXIN2, CTXN1, SEPTIN2, CACNG4, FAT4, GLI3, DOK5, NCKAP1, JAM2, PAFAH1B1, ERBIN, FAM171A1, ATPAF1, BMP7, NOTCH1, FER, TUSC1, ENAH,
PSIP1, CETN2, NR2F2, DENND2B, EXOC6B, DAB1, CDH2, RFX4, FRA10AC1, NPAS3, UBTF, NAP1L1, FAM114A1, ADCY2, SGCB, ARHGEF25, DENND2A, HMGB3, IFT172, ENOX1, TP53INP1, LAMC1, ARMCX3, DCTN1, CASD1,
PROKR1, PDZRN3, NGRN, DNMT3A, IRS1, TMEM263, QKI, SALL2, TMEM178A, HACD3, FEZ1, NUDT3, PCDH7, GET1, CAV2, LZTS1, LTBP1, IFT52, TENM4, DDR1, ADAM9, KIAA0232, TSPAN6, SLC12A2, PCDHGC3,
ALPK2, TRIM24, FGF1, POU3F3, PCDH8, GDPD2, ABCA8, PARD3, INPP5A, ZC3H13, SNCA, DOCK7, LAPTM4B, CLIP3, FBXO11, ADAMTSL1, HNRNPA3P6, TCAF1, MMP16, PIEZO2, GNAS, TRAM1L1, CNTNAP2, MPDZ, ELMOD1
